lepromatous leprosy
Xenopus laevis, Alliance of Genome Resources disease annotations

A leprosy that results in early cutaneous lesions which consist of pale macules that are small, diffuse, and symmetric. This form of leprosy is characterized by hypoesthesia over extensor surfaces of the distal extremities, alopecia affecting lateral aspects of the eyebrows, saddle-nose deformity and oral lepromas.

Identifier: DOID:10887
Synonyms: cutaneous leprosies; Cutaneous Leprosy; lepromatous leprosies; nodular leprosies; nodular leprosy; type L leprosy
Parent terms: is a leprosy
Evidence codes: IEA electronic annotation

Associated genes (5):
- cfb.S (complement factor B S homeolog): marker via orthology, IEA based on CFB (Hsa)
- cfb.L (complement factor B L homeolog): marker via orthology, IEA based on CFB (Hsa)
- c3.S (complement C3 S homeolog): marker via orthology, IEA based on C3 (Hsa)
- mbl2.L (mannose binding lectin 2 L homeolog): implicated via orthology, IEA based on MBL2 (Hsa)
- c3.L (complement C3 L homeolog): marker via orthology, IEA based on C3 (Hsa)
